PMC6920345 F3
Homo sapiens, Enrichr library PFOCR Pathways 2023

Study: PMC6920345
Set type: genes read from a pathway figure of a published paper
Resource: https://pfocr.wikipathways.org/

Genes (11):
- ACSL3 (acyl-CoA synthetase long chain family member 3)
- ATF4 (activating transcription factor 4)
- GCLC (glutamate-cysteine ligase catalytic subunit)
- GGT1 (gamma-glutamyltransferase 1)
- GGT2P (gamma-glutamyltransferase 2, pseudogene)
- GOT1 (glutamic-oxaloacetic transaminase 1)
- HMOX1 (heme oxygenase 1)
- JUN (Jun proto-oncogene, AP-1 transcription factor subunit)
- MAL (mal, T cell differentiation protein (MAL blood group))
- MYC (MYC proto-oncogene, bHLH transcription factor)
- NQO1 (NAD(P)H quinone dehydrogenase 1)
